# chondroitin sulfate proteoglycan catabolic process

Organism: Xenopus tropicalis
Source: Gene Ontology annotations
Aspect: biological process
Evidence codes: IBA biological aspect of ancestor

The chemical reactions and pathways resulting in the breakdown of chondroitin sulfate proteoglycans, which consist of a core protein linked to a chondroitin sulfate glycosaminoglycan. The chondroitin sulfate chain is composed of the repeating disaccharide unit beta-(1,4)-D-glucuronic acid-beta-(1,3)-N-acetyl-D-galactosamine, the latter of which can be O-sulfated.

Genes annotated directly (1):
- gusb (glucuronidase beta): involved in, IBA

Identifier: GO:0030207
Synonyms: chondroitin sulfate breakdown; chondroitin sulfate catabolism; chondroitin sulfate degradation; chondroitin sulphate catabolic process; chondroitin sulphate catabolism
Parent terms: is a proteoglycan catabolic process; is a chondroitin sulfate proteoglycan metabolic process
